GO term: tolerance induction
Species: Canis lupus familiaris
Database: Gene Ontology annotations
Description: A process that directly activates any of the steps required for tolerance, a physiologic state in which the immune system does not react destructively against the components of an organism that harbors it or against antigens that are introduced to it.
Identifier: GO:0002507
Parent terms: is a immune system process; part of immune system development
Child terms with annotated genes: tolerance induction dependent upon immune response (2); central tolerance induction (2); tolerance induction to self antigen (1); T cell tolerance induction (2); natural killer cell tolerance induction (1); tolerance induction to lipopolysaccharide (1)
Aspect: biological process
Evidence codes: IEA electronic annotation

Genes annotated directly (1):
- AIRE (autoimmune regulator): involved in, IEA

Further genes annotated to more specific terms (5):
- ACOD1 (aconitate decarboxylase 1)
- FOXJ1 (forkhead box J1)
- HAVCR2 (hepatitis A virus cellular receptor 2)
- ICOS (inducible T cell costimulator)
- ZBTB46 (zinc finger and BTB domain containing 46)
